# hydroxymethyl-, formyl- and related transferase activity

Organism: Candidozyma auris
Source: Gene Ontology annotations
Aspect: molecular function
Evidence codes: IEA electronic annotation

Catalysis of the transfer of a hydroxymethyl- or formyl group from one compound (donor) to another (acceptor).

Genes annotated directly (2):
- CJI97_002826: enables, IEA
- CJI97_003428: enables, IEA

Further genes annotated to more specific terms (6):
- B9J08_001073
- CJI97_001533
- CJI97_002511
- CJI97_002610
- CJI97_003863
- CJI97_005307

Identifier: GO:0016742
Parent terms: is a transferase activity, transferring one-carbon groups
Child terms with annotated genes: 3-methyl-2-oxobutanoate hydroxymethyltransferase activity (1); aminomethyltransferase activity (2); glycine hydroxymethyltransferase activity (2); methionyl-tRNA formyltransferase activity (1); phosphoribosylaminoimidazolecarboxamide formyltransferase activity (1); phosphoribosylglycinamide formyltransferase activity (1)
